symporter activity
Rattus norvegicus, Gene Ontology annotations

Enables the active transport of a solute across a membrane by a mechanism whereby two or more species are transported together in the same direction in a tightly coupled process not directly linked to a form of energy other than chemiosmotic energy.

Identifier: GO:0015293
Parent terms: is a secondary active transmembrane transporter activity
Child terms with annotated genes: solute:monoatomic cation symporter activity (119)
Aspect: molecular function
Evidence codes: IDA direct assay; IEA electronic annotation; ISO sequence orthology; ISS sequence or structural similarity

Genes annotated directly (5):
- Slc5a5 (solute carrier family 5 member 5): enables, ISO
- Mfsd2a (MFSD2 lysolipid transporter A, lysophospholipid): enables, IEA; ISO
- Slc4a4 (solute carrier family 4 member 4): enables, ISO
- Slc16a7 (solute carrier family 16 member 7): enables, IDA PMID:10417314; IEA; ISO
- Slc46a1 (solute carrier family 46 member 1): enables, ISS; IEA; ISO

Genes annotated directly: enables, IEA (10):
Mfsd12, Mfsd2b, Slc16a1, Slc1a1, Slc1a2, Slc1a3, Slc1a4, Slc1a5, Slc1a6, Slc1a7

Further genes annotated to more specific terms (109):
Ctns LOC120101643 LOC120101644 Naglt1 Slc10a1 Slc10a2 Slc10a3 Slc10a4 Slc10a5 Slc10a6 Slc11a2 Slc12a1 Slc12a2 Slc12a3 Slc12a4 Slc12a5 Slc12a6 Slc12a7 Slc12a8 Slc12a9 Slc13a1 Slc13a2 Slc13a3 Slc13a4 Slc13a5
Slc15a1 Slc15a2 Slc15a4 Slc16a3 Slc17a1 Slc17a2 Slc17a3 Slc17a4 Slc17a5 Slc17a6 Slc17a7 Slc17a8 Slc18a1 Slc18a2 Slc20a1 Slc20a2 Slc22a1 Slc22a3 Slc23a1 Slc23a2 Slc25a18 Slc25a22 Slc25a3 Slc28a1 Slc28a2
Slc28a3 Slc29a1 Slc2a13 Slc34a1 Slc34a2 Slc34a3 Slc36a1 Slc36a2 Slc36a3 Slc38a1 Slc38a2 Slc38a3 Slc38a4 Slc38a7 Slc39a10 Slc39a14 Slc39a4 Slc39a5 Slc39a6 Slc39a8 Slc45a1 Slc45a2 Slc45a3 Slc45a4 Slc4a10
Slc4a5 Slc4a7 Slc4a8 Slc4a9 Slc5a1 Slc5a10 Slc5a11 Slc5a2 Slc5a3 Slc5a4 Slc5a4b Slc5a6 Slc5a7 Slc5a8 Slc5a9 Slc6a1 Slc6a11 Slc6a12 Slc6a13 Slc6a14 Slc6a15 Slc6a18 Slc6a19 Slc6a2 Slc6a20a
Slc6a20b Slc6a3 Slc6a4 Slc6a5 Slc6a6 Slc6a7 Slc6a8 Slc6a9 Spns1
